Organism: Saccharomyces cerevisiae S288C
Source: Saccharomyces Genome Database phenotype annotations

Genes whose perturbation gives this phenotype (1):
- LEU4 (2-isopropylmalate synthase LEU4): activation, heterozygous diploid PMID:31231421

Phenotype: chemical compound accumulation: decreased (L-valine)
Parent terms: is a chemical compound accumulation: decreased
